Phenotype: abnormal blood volume
Species: Mus musculus
Database: Mouse Genome Informatics, Mammalian Phenotype annotations of single-gene genotypes
Description: any anomaly in the amount of space occupied by the blood in the vessels
Identifier: MP:0001599
Parent terms: is a abnormal blood circulation
Child terms with annotated genes: hypervolemia (4); hypovolemia (5)

Genes whose perturbation gives this phenotype (2):
- Trem2 (triggering receptor expressed on myeloid cells 2): Trem2<em2Bwef>/Trem2<em2Bwef> PMID:28559417
- Blm (Bloom syndrome, RecQ like helicase): Blm<tm1Ches>/Blm<tm1Ches> PMID:9808625

Further genes annotated to more specific terms (8):
Clcnkb, Npr3, Agtrap, Klf3, Tgfb1, Scnn1b, Aip, Nr3c2
